oncostatin-M receptor activity
Macaca mulatta, Gene Ontology annotations

Combining with oncostatin-M and transmitting the signal from one side of the membrane to the other to initiate a change in cell activity.

Identifier: GO:0004924
Parent terms: is a cytokine receptor activity
Aspect: molecular function
Evidence codes: IBA biological aspect of ancestor; IEA electronic annotation

Genes annotated directly (3):
- OSMR (oncostatin M receptor): contributes to, IBA; IEA
- IL6ST (interleukin 6 cytokine family signal transducer): contributes to, IEA | enables, IEA
- LIFR (LIF receptor subunit alpha): contributes to, IBA; IEA
